PMC4694948-oncotarget-06-26729-s006.xlsx-UP In aHSC-Genes Upregulated During Activation Of Human HSCs
Homo sapiens, Enrichr library Rummagene signatures

Study: PMC4694948
Set type: gene sets mined from supplementary tables of open-access papers
Resource: https://rummagene.com/

Labelled up (727):
AARS1, ABHD15, ABHD4, ABHD5, ACSF2, ACTA2, ACTG2, ACTN1, ADAM12, ADAM19, ADAM23, ADAM9, ADAMTS12, ADAMTS2, ADCY6, ADH5, AFAP1, AGAP1, AJUBA, AK5, ALCAM, ALDH1B1, ALDH1L2, ALDOA, ALPK2,
AMIGO2, AMMECR1, AMZ2, ANKIB1, ANKRA2, ANKRD1, ANKRD13A, ANLN, ANP32E, ANTXR1, ANTXR2, ANXA1, ANXA6, AP3S1, APBA2, ARHGAP10, ARHGAP24, ARID5B, ARMC9, ARMCX2, ARNT2, ARPC1A, ARRDC4, ARSJ, ASB1,
ASNS, ASPH, ATIC, ATP2B4, ATP6AP2, ATP6V1D, ATP8B1, ATXN1, AURKA, AXL, AZI2, B4GALT4, BACE1, BAG2, BASP1, BBS7, BCAR3, BCAT1, BDNF, BEX1, BEX2, BHLHE41, BMPR1A, BNC2, BNIP3,
BPGM, BST1, BUB3, C1GALT1, CA12, CACNA2D1, CALD1, CALU, CAMK2D, CAP2, CAPN2, CARMIL1, CCDC6, CCDC80, CCDC92, CCDC9B, CCL2, CCNA2, CCNB1, CCND1, CCNG1, CD248, CD276, CDCA7L, CDCP1,
CDH11, CDH13, CDH2, CDH6, CDK14, CDK6, CDK7, CDKN2A, CDKN2B, CELF2, CELSR2, CEMIP, CENPE, CENPF, CEP126, CEP170, CEP55, CERCAM, CERKL, CFAP300, CHIC2, CHML, CHPF, CHPF2, CHPT1,
CHRM2, CITED2, CKAP2, CKAP4, CKS2, CLHC1, CLIC4, CLIP3, CLIP4, CLMP, CLVS1, CMKLR2, CNEP1R1, CNIH4, CNN1, CNTNAP1, COL12A1, COL16A1, COL1A1, COL1A2, COL4A1, COL4A2, COL4A5, COL5A1, COL5A2,
COL8A1, COMMD8, COPRS, COPZ2, CORO1C, CPA4, CREB3L1, CRMP1, CRY1, CSGALNACT2, CSRP1, CSRP2, CYB5R2, CYP1B1, DCBLD1, DCBLD2, DCPH1, DCUN1D5, DDAH1, DDB2, DDR1, DDR2, DESI2, DHX29, DIAPH3,
DIPK1A, DKK3, DLAT, DLG5, DNAH11, DNAJC21, DNAJC25, DNAJC25-GNG10, DNM1L, DOCK11, DOCK5, DOCK7, DOK5, DPCD, DSEL, DST, DSTN, DTD2, DTWD1, DUSP14, DYNLT1, DYRK2, DZIP1, EDIL3, EEA1,
EFEMP2, EHD2, EIF5A2, ELMOD2, EMC1, ENAH, ENO2, EPG5, ERCC1, ERO1A, ETAA1, ETV5, EXT1, EXTL2, F3, FABP3, FADS3, FAM114A1, FAM162A, FAP, FARP1, FAS, FAT1, FBN1, FBXL12,
FBXO30, FBXO32, FGF1, FGF2, FGF5, FGF7, FHL2, FHOD3, FIBIN, FKBP10, FKBP14, FLNC, FN1, FOXD1, FRMD6, FST, FSTL1, FTSJ1, FUNDC1, FZD2, FZD7, GALNT5, GBE1, GCC1, GDF5,
GJA1, GLI3, GLIPR1, GLIS2, GLRB, GLT8D1, GMFB, GMPPB, GNG12, GNPNAT1, GOLGA5, GON7, GOPC, GPR176, GPR39, GPX8, GRAMD2B, GREM1, GRSF1, GSKIP, GTF2H5, GXYLT2, GYG1, GYS1, HAS2,
HAUS8, HBS1L, HDAC3, HDDC2, HEATR5A, HERC4, HHIP, HIF1AN, HIVEP1, HK1, HK2, HOXB7, HSPB6, HSPB7, HYCC1, IAH1, IFT46, IFT57, IFT80, IL6, ING2, INHBA, INPP4B, INPP5F, IPO5,
ITGA11, ITGA2, ITGA3, ITGA4, ITGA7, ITGAV, ITGB1, ITGB5, JADE1, JAZF1, KCND2, KCNE4, KCNMA1, KCTD20, KCTD9, KDELR3, KHDRBS3, KIF20A, KIF23, KIF3A, KIRREL1, KLHL21, KLHL42, KRT18, LACC1,
LAMB1, LAMC1, LARP6, LASP1, LAYN, LBH, LDOC1, LGALS1, LGALS3, LIMS1, LMCD1, LMO7, LMOD1, LNPK, LOX, LOXL1, LOXL3, LOXL4, LPAR1, LRP1, LRP11, LRRC17, LRRC2, LRRC8D, LSM5,
LTBP1, LTBP2, LTO1, LURAP1L, LYPD1, MAGED1, MAN2A1, MAN2B2, MAP1A, MAP1B, MAP1LC3B, MAP1LC3B2, MAP3K20, MAP3K7CL, MAP4, MAP7D3, MAP9, MAPK10, MARCHF4, MARCHF5, MASTL, MCFD2, MCUB, ME1, MEGF8,
MFAP5, MGARP, MICAL1, MICAL2, MLLT11, MLLT3, MMP1, MMP2, MMP24, MN1, MORF4L2, MORN2, MOSPD1, MOXD1, MPRIP, MR1, MRC2, MSANTD3, MSRB3, MTCL1, MTHFD1L, MTHFD2, MXRA7, MXRA8, MYLK,
MYO1B, MYO1D, MYO5A, MYOF, MZT1, NABP1, NANS, NAT14, NAV1, NBEAL1, NCEH1, NCKAP5, NCS1, NECAB1, NEFM, NEGR1, NEK1, NEO1, NEXN, NFASC, NFIX, NGF, NHS, NIBAN2, NID2,
NIPAL3, NLRP10, NMD3, NOTCH2, NREP, NRIP3, NRXN3, NT5DC2, NT5E, NTM, NUDT10, NUDT11, NUDT15, NUDT6, NUP93, OCRL, OGFOD1, OGFRL1, OLFML3, OPTN, OSR1, OSTC, OXCT1, OXSR1, P3H4,
P4HA1, P4HA2, PACSIN3, PAG1, PALLD, PAMR1, PAPPA, PARVA, PAWR, PCDH18, PCNX2, PCOLCE2, PDCD1LG2, PDE4DIP, PDGFC, PDGFRA, PDGFRL, PDK1, PDLIM2, PDZD11, PDZRN3, PEG10, PFKP, PFN2, PGAM1,
PGAM4, PGM3, PHF13, PHLDA1, PHLDA3, PIGK, PIGX, PIP4P2, PKM, PLA2G4A, PLAGL1, PLAT, PLAU, PLOD1, PLPPR4, PMAIP1, POGLUT2, POPDC1, POSTN, PPME1, PPP1R3C, PPP1R7, PPP2R3A, PRAF2, PREPL,
PRKCA, PROSER3, PRPH2, PRR16, PRRC1, PRRX1, PRSS12, PRUNE2, PSD3, PSMD9, PTGIR, PTPN13, PTPRF, PTX3, PXDN, PXYLP1, PYGO1, QSOX1, RAB23, RAB32, RAB34, RAI14, RBBP7, RBM24, RBPJ,
REEP2, REXO2, RGMB, RGS4, RHOBTB3, RHOQ, RIOK2, RND3, RNF182, RNF24, ROR2, RRAS2, RRM2, RRM2B, RSRC1, RTL8A, RTL8B, RTL8C, RTN4, RUNX1, RWDD2A, S100A6, S1PR3, SACS, SAMD4A,
SCFD1, SCN8A, SCN9A, SCRN1, SCRN3, SDC4, SEC13, SEC23A, SEC24D, SEMA3B, SEMA3C, SEMA7A, SEPTIN11, SEPTIN8, SERTAD4, SFRP1, SGIP1, SGMS2, SGPP1, SGTB, SH3BP4, SH3PXD2A, SH3RF1, SHROOM3, SKIC3,
SLC15A4, SLC16A2, SLC16A3, SLC16A4, SLC1A1, SLC1A5, SLC20A1, SLC20A2, SLC24A5, SLC25A51, SLC25A52, SLC2A1, SLC35D1, SLC35E1, SLC35F5, SLC39A13, SLC39A6, SLC4A7, SLC5A3, SLC6A8, SLC7A11, SLC7A5, SLC8A1, SLC9A7, SLC9D1,
SMARCA1, SMIM3, SMPD1, SMS, SMURF2, SNAPC1, SNX7, SOCS5, SPEG, SPOCD1, SPOCK1, SPRED1, SRPX2, SSH1, SSR3, STAC, STC2, STK17B, STK39, STMP1, STRAP, STX2, STXBP5, SUSD5, SVEP1,
SWI5, SYNJ2, TAF9, TBC1D2, TBC1D8B, TBX4, TCEAL7, TCEAL8, TEAD1, TEAD3, TFRC, TGFB1I1, TGFBI, THBS1, THOC5, THSD4, THY1, TICAM2, TIGAR, TIMM22, TIMP1, TMED7, TMED7-TICAM2, TMEM117, TMEM158,
TMEM167A, TMEM200A, TMEM237, TMEM263, TMEM43, TMEM98, TNC, TNFRSF11B, TNS3, TP53BP2, TPBG, TPGS2, TPI1, TPM1, TPM2, TRAF5, TRAK1, TRAM2, TRIM32, TRIM59, TRIO, TRIP6, TRPC4, TRPV2, TSEN15,
TSLIG3A, TSPAN5, TSPYL5, TTC7A, TTL, TUBB3, TUBB6, TUSC3, TWIST1, TWIST2, TYMS, UAP1, UBASH3B, UBE2E2, UBE2V2, UBXN2B, UCHL1, UGCG, UGP2, ULBP1, ULBP2, ULBP3, UNC119B, USO1, USP53,
VASN, VCL, VEGFA, VEGFB, VEPH1, VGLL3, VLDLR, VTA1, WASF1, WASHC3, WDR41, WEE1, WSB2, XPOT, YAP1, YKT6, ZBTB38, ZDHHC2, ZDHHC4, ZDHHC7, ZFHX4, ZHX3, ZMAT3, ZNF281, ZNF469,
ZNF703, ZUP1
